Transcription factor: NSD2 (nuclear receptor binding SET domain protein 2)
Species: Homo sapiens
Database: TFLink, small-scale evidence

Targets (2):
- ID1 (inhibitor of DNA binding 1): inferred by curator [TRRUST]; PMID 29087512, 16115125
- AR (androgen receptor): inferred by curator [TRRUST]; PMID 19481544, 29087512
